Phenotype: chromosome/plasmid maintenance: decreased (part 2 of 7)
Species: Saccharomyces cerevisiae S288C
Database: Saccharomyces Genome Database phenotype annotations
Description: The stable maintenance of chromosomes or plasmids.
Child terms with annotated genes: chromosome/plasmid maintenance: decreased (doxycycline) (110); chromosome/plasmid maintenance: decreased (methyl methanesulfonate) (28); chromosome/plasmid maintenance: decreased (nocodazole) (3); chromosome/plasmid maintenance: decreased (benomyl) (3); chromosome/plasmid maintenance: decreased (radicicol) (1)

Genes whose perturbation gives this phenotype, continued:
- VTC4: null, classical genetics, plasmid loss is elevated relative to wt, indicative of genomic instability PMID:27072996
- SSU72: null, heterozygous diploid, systematic mutation set, diploid bimater (BiM) assay, haploinsufficiency results in chromosome instability (CIN); scored >= 2 standard deviations above th PMID:23825022
- STR3: null, heterozygous diploid, systematic mutation set, diploid bimater (BiM) assay, haploinsufficiency results in chromosome instability (CIN); scored >= 2 standard deviations above th PMID:23825022; null, heterozygous diploid, systematic mutation set, >1.5 fold increase in mini-chromosome loss relative to wt, using a single-cell quantitative chromoso PMID:25823586
- CIM1: null, heterozygous diploid, systematic mutation set, diploid bimater (BiM) assay, haploinsufficiency results in chromosome instability (CIN); scored >= 2 standard deviations above th PMID:23825022
- RRI1: null, heterozygous diploid, systematic mutation set, diploid bimater (BiM) assay, haploinsufficiency results in chromosome instability (CIN); scored >= 2 standard deviations above th PMID:23825022; null, heterozygous diploid, systematic mutation set, >1.5 fold increase in mini-chromosome loss relative to wt, using a single-cell quantitative chromoso PMID:25823586
- SAE2: null, heterozygous diploid, systematic mutation set, >1.5 fold increase in mini-chromosome loss relative to wt, using a single-cell quantitative chromoso PMID:25823586; overexpression, systematic mutation set, a-like faker (ALF) assay, dosage chromosome instability (dCIN) involving chromosome loss, rearrangement and/or gene conversion PMID:27551064
- CCT7: null, heterozygous diploid, systematic mutation set, diploid bimater (BiM) assay, haploinsufficiency results in chromosome instability (CIN); scored >= 2 standard deviations above th PMID:23825022
- YLR285C-A: null, heterozygous diploid, systematic mutation set, >1.5 fold increase in mini-chromosome loss relative to wt, using a single-cell quantitative chromoso PMID:25823586
- CSE4: reduction of function, classical genetics, strong increase in plasmid loss rate per cell division when the plasmid lacks the centromeric CDEI e PMID:22615363; overexpression, systematic mutation set, chromosome transmission fidelity (CTF) assay, dosage chromosome instability (dCIN) involving chromosome loss PMID:27551064; overexpression, heterozygous diploid, systematic mutation set, mean frequency of loss of heterozygosity (LOH) at the CAN1 locus increased at least 2-fold; frequent PMID:30244280
- FPR4: overexpression, systematic mutation set, a-like faker (ALF) assay, dosage chromosome instability (dCIN) involving chromosome loss, rearrangement and/or gene conversion PMID:27551064; null, classical genetics, expanded rDNA array; indicative of a role in regulating rDNA copy number; rescued by expression of t PMID:38058218; null, classical genetics, reduction in genome stability at the rDNA locus, based on an rDNA::URA3 reporter gene; indicative of PMID:38058218
- RPS8A: null, heterozygous diploid, systematic mutation set, >1.5 fold increase in mini-chromosome loss relative to wt, using a single-cell quantitative chromoso PMID:25823586
- SMC1: null, heterozygous diploid, systematic mutation set, diploid bimater (BiM) assay, haploinsufficiency results in chromosome instability (CIN); scored >= 2 standard deviations above th PMID:23825022
- MCM21: null, heterozygous diploid, 500-fold increase in the rate of chromosome loss, indicative of chromosome instability (CIN) PMID:18245329; null, homozygous diploid, ~2500-fold increase in the rate of chromosome loss, indicative of chromosome instability (CIN) PMID:18245329; null, heterozygous diploid, systematic mutation set, >1.5 fold increase in mini-chromosome loss relative to wt, using a single-cell quantitative chromoso PMID:25823586; 1 more
- CPA1: null, heterozygous diploid, systematic mutation set, diploid bimater (BiM) assay, haploinsufficiency results in chromosome instability (CIN); scored >= 2 standard deviations above th PMID:23825022; null, heterozygous diploid, systematic mutation set, >1.5 fold increase in mini-chromosome loss relative to wt, using a single-cell quantitative chromoso PMID:25823586
- ATP3: null, heterozygous diploid, systematic mutation set, diploid bimater (BiM) assay, haploinsufficiency results in chromosome instability (CIN); scored >= 2 standard deviations above th PMID:23825022
- YKL053W: null, classical genetics, increase in chromosome instability (CIN) relative to wt using a single-cell quantitative chromosome  PMID:36350688
- RPL30: null, heterozygous diploid, systematic mutation set, diploid bimater (BiM) assay, haploinsufficiency results in chromosome instability (CIN); scored >= 2 standard deviations above th PMID:23825022
- BDF1: reduction of function, classical genetics, sharp increase of >30% in chromosome loss, assayed by monitoring loss of URA3 and HIS3 on a YAC; ind PMID:34056863
- PTC3: null, heterozygous diploid, >2-fold increase in the rate of chromosome loss, indicative of chromosome instability (CIN) PMID:18245329; null, heterozygous diploid, systematic mutation set, >1.5 fold increase in mini-chromosome loss relative to wt, using a single-cell quantitative chromoso PMID:25823586
- OKP1: null, heterozygous diploid, 3.5-fold increase in the rate of chromosome loss, indicative of chromosome instability (CIN) PMID:18245329; overexpression, systematic mutation set, a-like faker (ALF) assay, dosage chromosome instability (dCIN) involving chromosome loss, rearrangement and/or gene conversion PMID:27551064; overexpression, systematic mutation set, chromosome transmission fidelity (CTF) assay, dosage chromosome instability (dCIN) involving chromosome loss PMID:27551064
- GET2 (GET complex subunit GET2): null, heterozygous diploid, systematic mutation set, >1.5 fold increase in mini-chromosome loss relative to wt, using a single-cell quantitative chromoso PMID:25823586
- CDC4: overexpression, systematic mutation set, a-like faker (ALF) assay, dosage chromosome instability (dCIN) involving chromosome loss, rearrangement and/or gene conversion PMID:27551064; conditional, classical genetics, permissive temperature (25°C), decreased retention of a centromere-containing plasmid from 96% in wt to 66% after 10 generations; i PMID:32032354
- LCB4: null, heterozygous diploid, systematic mutation set, diploid bimater (BiM) assay, haploinsufficiency results in chromosome instability (CIN); scored >= 2 standard deviations above th PMID:23825022; null, heterozygous diploid, systematic mutation set, >1.5 fold increase in mini-chromosome loss relative to wt, using a single-cell quantitative chromoso PMID:25823586
- UTP23: null, heterozygous diploid, systematic mutation set, diploid bimater (BiM) assay, haploinsufficiency results in chromosome instability (CIN); scored >= 2 standard deviations above th PMID:23825022
- ASI1: overexpression, systematic mutation set, a-like faker (ALF) assay, dosage chromosome instability (dCIN) involving chromosome loss, rearrangement and/or gene conversion PMID:27551064
- SWC5: null, classical genetics, increase in chromosome instability (CIN) relative to wt using a single-cell quantitative chromosome  PMID:36350688
- SPS19: null, heterozygous diploid, systematic mutation set, diploid bimater (BiM) assay, haploinsufficiency results in chromosome instability (CIN); scored >= 2 standard deviations above th PMID:23825022
- GCN1: null, heterozygous diploid, systematic mutation set, >1.5 fold increase in mini-chromosome loss relative to wt, using a single-cell quantitative chromoso PMID:25823586
- SSK1: null, heterozygous diploid, >2-fold increase in the rate of chromosome loss, indicative of chromosome instability (CIN) PMID:18245329; null, heterozygous diploid, systematic mutation set, >1.5 fold increase in mini-chromosome loss relative to wt, using a single-cell quantitative chromoso PMID:25823586
- MMO1: null, heterozygous diploid, >2-fold increase in the rate of chromosome loss, indicative of chromosome instability (CIN) PMID:18245329
- SGN1: overexpression, systematic mutation set, a-like faker (ALF) assay, dosage chromosome instability (dCIN) involving chromosome loss, rearrangement and/or gene conversion PMID:27551064
- PMA2: null, heterozygous diploid, systematic mutation set, diploid bimater (BiM) assay, haploinsufficiency results in chromosome instability (CIN); scored >= 2 standard deviations above th PMID:23825022
- RPL13A: null, heterozygous diploid, systematic mutation set, >1.5 fold increase in mini-chromosome loss relative to wt, using a single-cell quantitative chromoso PMID:25823586
- PAB1: null, heterozygous diploid, systematic mutation set, diploid bimater (BiM) assay, haploinsufficiency results in chromosome instability (CIN); scored >= 2 standard deviations above th PMID:23825022
- APE1: null, heterozygous diploid, systematic mutation set, diploid bimater (BiM) assay, haploinsufficiency results in chromosome instability (CIN); scored >= 2 standard deviations above th PMID:23825022
- MAD1: overexpression, classical genetics, >1.5 fold increase in mini-chromosome loss relative to wt, using a single-cell quantitative chromoso PMID:25823586; null, heterozygous diploid, increase in mini-chromosome loss relative to wt, using a single-cell quantitative chromosome transmi PMID:25823586; null, heterozygous diploid, systematic mutation set, >1.5 fold increase in mini-chromosome loss relative to wt, using a single-cell quantitative chromoso PMID:25823586; 1 more
- MRX20: null, heterozygous diploid, systematic mutation set, diploid bimater (BiM) assay, haploinsufficiency results in chromosome instability (CIN); scored >= 2 standard deviations above th PMID:23825022; null, heterozygous diploid, systematic mutation set, >1.5 fold increase in mini-chromosome loss relative to wt, using a single-cell quantitative chromoso PMID:25823586
- MPD2: null, heterozygous diploid, systematic mutation set, diploid bimater (BiM) assay, haploinsufficiency results in chromosome instability (CIN); scored >= 2 standard deviations above th PMID:23825022; null, heterozygous diploid, systematic mutation set, >1.5 fold increase in mini-chromosome loss relative to wt, using a single-cell quantitative chromoso PMID:25823586
- ULP2: null, classical genetics, CEN plasmids lost at a higher rate with 13% loss per generation compared to 2% per generation in wt; PMID:10713161; null, heterozygous diploid, systematic mutation set, diploid bimater (BiM) assay, haploinsufficiency results in chromosome instability (CIN); scored >= 2 standard deviations above th PMID:23825022
- FDO1: overexpression, classical genetics, >1.5 fold increase in mini-chromosome loss relative to wt, using a single-cell quantitative chromoso PMID:25823586
- MCM3: conditional, classical genetics, permissive temperature, ARS-specific minichromosome loss; destabilization of minichromosomes containing ARS1 but a much smal PMID:8224843
- TPO1: overexpression, systematic mutation set, a-like faker (ALF) assay, dosage chromosome instability (dCIN) involving chromosome loss, rearrangement and/or gene conversion PMID:27551064
- MGA1 (Mga1p): null, heterozygous diploid, systematic mutation set, diploid bimater (BiM) assay, haploinsufficiency results in chromosome instability (CIN); scored >= 2 standard deviations above th PMID:23825022; null, heterozygous diploid, systematic mutation set, >1.5 fold increase in mini-chromosome loss relative to wt, using a single-cell quantitative chromoso PMID:25823586
- YOX1: overexpression, classical genetics, 50-fold increase in chromosome loss PMID:17314407
- RLI1: null, heterozygous diploid, >2-fold increase in the rate of chromosome loss, indicative of chromosome instability (CIN) PMID:18245329
- YKL069W: null, heterozygous diploid, systematic mutation set, diploid bimater (BiM) assay, haploinsufficiency results in chromosome instability (CIN); scored >= 2 standard deviations above th PMID:23825022
- MIP1: null, heterozygous diploid, systematic mutation set, diploid bimater (BiM) assay, haploinsufficiency results in chromosome instability (CIN); scored >= 2 standard deviations above th PMID:23825022
- MCX1: overexpression, systematic mutation set, a-like faker (ALF) assay, dosage chromosome instability (dCIN) involving chromosome loss, rearrangement and/or gene conversion PMID:27551064
- FIN1: overexpression, systematic mutation set, a-like faker (ALF) assay, dosage chromosome instability (dCIN) involving chromosome loss, rearrangement and/or gene conversion PMID:27551064; overexpression, heterozygous diploid, systematic mutation set, mean frequency of loss of heterozygosity (LOH) at the CAN1 locus increased at least 2-fold; frequent PMID:30244280
- MOT1: conditional, classical genetics, semi-permissive temperature (32°C), R-loop-mediated genome instability based on ~ 2-fold increase in the percentage of S/G2 cells with R PMID:41662397; repressible, classical genetics, 1.8-fold increase in DSBs measured as the percentage of cells with Rad52-YFP foci after 2 hours of a PMID:41662397
- TDH3: null, heterozygous diploid, systematic mutation set, diploid bimater (BiM) assay, haploinsufficiency results in chromosome instability (CIN); scored >= 2 standard deviations above th PMID:23825022; null, heterozygous diploid, systematic mutation set, >1.5 fold increase in mini-chromosome loss relative to wt, using a single-cell quantitative chromoso PMID:25823586
- MRS6 (GTPase-activating protein MRS6): overexpression, systematic mutation set, a-like faker (ALF) assay, dosage chromosome instability (dCIN) involving chromosome loss, rearrangement and/or gene conversion PMID:27551064; overexpression, systematic mutation set, chromosome transmission fidelity (CTF) assay, dosage chromosome instability (dCIN) involving chromosome loss PMID:27551064
- YNL179C: null, heterozygous diploid, systematic mutation set, >1.5 fold increase in mini-chromosome loss relative to wt, using a single-cell quantitative chromoso PMID:25823586
- YFH1: null, classical genetics, illegitimate mating, due to loss of all or part of chr III PMID:12019217; null, classical genetics, high-iron media (100-1000 uM), loss of mitochondrial DNA PMID:17186026
- IOC4: null, heterozygous diploid, systematic mutation set, diploid bimater (BiM) assay, haploinsufficiency results in chromosome instability (CIN); scored >= 2 standard deviations above th PMID:23825022; null, heterozygous diploid, systematic mutation set, >1.5 fold increase in mini-chromosome loss relative to wt, using a single-cell quantitative chromoso PMID:25823586
- YLR122C: null, heterozygous diploid, systematic mutation set, >1.5 fold increase in mini-chromosome loss relative to wt, using a single-cell quantitative chromoso PMID:25823586
- RTT105: null, heterozygous diploid, systematic mutation set, diploid bimater (BiM) assay, haploinsufficiency results in chromosome instability (CIN); scored >= 2 standard deviations above th PMID:23825022
- BRE2: null, classical genetics, displays significantly elevated plasmid loss compared to isogenic wt counterparts PMID:22851644
- SHM1: null, heterozygous diploid, systematic mutation set, diploid bimater (BiM) assay, haploinsufficiency results in chromosome instability (CIN); scored >= 2 standard deviations above th PMID:23825022
- SNF5: overexpression, systematic mutation set, a-like faker (ALF) assay, dosage chromosome instability (dCIN) involving chromosome loss, rearrangement and/or gene conversion PMID:27551064; overexpression, systematic mutation set, chromosome transmission fidelity (CTF) assay, dosage chromosome instability (dCIN) involving chromosome loss PMID:27551064
- REC8: overexpression, heterozygous diploid, systematic mutation set, mean frequency of loss of heterozygosity (LOH) at the CAN1 locus increased at least 2-fold; frequent PMID:30244280
- SPP41: overexpression, classical genetics, >1.5 fold increase in mini-chromosome loss relative to wt, using a single-cell quantitative chromoso PMID:25823586; overexpression, systematic mutation set, a-like faker (ALF) assay, dosage chromosome instability (dCIN) involving chromosome loss, rearrangement and/or gene conversion PMID:27551064; overexpression, systematic mutation set, chromosome transmission fidelity (CTF) assay, dosage chromosome instability (dCIN) involving chromosome loss PMID:27551064
- KIP3: overexpression, systematic mutation set, chromosome transmission fidelity (CTF) assay, dosage chromosome instability (dCIN) involving chromosome loss PMID:27551064
- NUF2: overexpression, classical genetics, >1.5 fold increase in mini-chromosome loss relative to wt, using a single-cell quantitative chromoso PMID:25823586; null, heterozygous diploid, increase in mini-chromosome loss relative to wt, using a single-cell quantitative chromosome transmi PMID:25823586
- VMA16: null, heterozygous diploid, systematic mutation set, diploid bimater (BiM) assay, haploinsufficiency results in chromosome instability (CIN); scored >= 2 standard deviations above th PMID:23825022; null, heterozygous diploid, systematic mutation set, >1.5 fold increase in mini-chromosome loss relative to wt, using a single-cell quantitative chromoso PMID:25823586
- YDR248C: overexpression, systematic mutation set, a-like faker (ALF) assay, dosage chromosome instability (dCIN) involving chromosome loss, rearrangement and/or gene conversion PMID:27551064
- RPS21A: overexpression, systematic mutation set, a-like faker (ALF) assay, dosage chromosome instability (dCIN) involving chromosome loss, rearrangement and/or gene conversion PMID:27551064
- PEX31: null, heterozygous diploid, systematic mutation set, >1.5 fold increase in mini-chromosome loss relative to wt, using a single-cell quantitative chromoso PMID:25823586
- ACT1: null, heterozygous diploid, systematic mutation set, diploid bimater (BiM) assay, haploinsufficiency results in chromosome instability (CIN); scored >= 2 standard deviations above th PMID:23825022
- ORC5: conditional, large-scale survey, permissive temperature (23°C), elevated rates of gross chromosomal rearrangements observed using a YAC assay PMID:12865298
- VHS1: overexpression, systematic mutation set, a-like faker (ALF) assay, dosage chromosome instability (dCIN) involving chromosome loss, rearrangement and/or gene conversion PMID:27551064; overexpression, heterozygous diploid, systematic mutation set, mean frequency of loss of heterozygosity (LOH) at the CAN1 locus increased at least 2-fold; frequent PMID:30244280
- SIC1: null, classical genetics, highly increased frequencies of broken and lost chromosomes PMID:8164683; null, heterozygous diploid, systematic mutation set, >1.5 fold increase in mini-chromosome loss relative to wt, using a single-cell quantitative chromoso PMID:25823586; null, classical genetics, 39-fold increase in chromosome instability (CIN) relative to wt using a single-cell quantitative chr PMID:36350688
- SEC24: null, heterozygous diploid, systematic mutation set, diploid bimater (BiM) assay, haploinsufficiency results in chromosome instability (CIN); scored >= 2 standard deviations above th PMID:23825022
- MCM10: overexpression, systematic mutation set, a-like faker (ALF) assay, dosage chromosome instability (dCIN) involving chromosome loss, rearrangement and/or gene conversion PMID:27551064; overexpression, systematic mutation set, chromosome transmission fidelity (CTF) assay, dosage chromosome instability (dCIN) involving chromosome loss PMID:27551064
- UBP10: overexpression, systematic mutation set, a-like faker (ALF) assay, dosage chromosome instability (dCIN) involving chromosome loss, rearrangement and/or gene conversion PMID:27551064
- IRC23 (Irc23p): null, heterozygous diploid, systematic mutation set, diploid bimater (BiM) assay, haploinsufficiency results in chromosome instability (CIN); scored >= 2 standard deviations above th PMID:23825022
- GLR1: overexpression, heterozygous diploid, systematic mutation set, mean frequency of loss of heterozygosity (LOH) at the CAN1 locus increased at least 2-fold; frequent PMID:30244280
- TSA1: overexpression, systematic mutation set, a-like faker (ALF) assay, dosage chromosome instability (dCIN) involving chromosome loss, rearrangement and/or gene conversion PMID:27551064; overexpression, systematic mutation set, chromosome transmission fidelity (CTF) assay, dosage chromosome instability (dCIN) involving chromosome loss PMID:27551064; null, classical genetics, increase in chromosome instability (CIN) relative to wt using a single-cell quantitative chromosome  PMID:36350688
- SIR4: null, heterozygous diploid, >2-fold increase in the rate of chromosome loss, indicative of chromosome instability (CIN) PMID:18245329; overexpression, systematic mutation set, chromosome transmission fidelity (CTF) assay, dosage chromosome instability (dCIN) involving chromosome loss PMID:27551064
- BIK1: null, homozygous diploid, frequency of chromosome loss is 10-fold greater than wt PMID:2277073; overexpression, systematic mutation set, chromosome transmission fidelity (CTF) assay, dosage chromosome instability (dCIN) involving chromosome loss PMID:27551064; null, classical genetics, elevated loss rate per generation of a CEN-reporter plasmid PMID:28004422; 2 more
- ELG1: null, classical genetics, plasmid loss per generation; 7.6 times higher PMID:12912927; null, heterozygous diploid, >2-fold increase in the rate of chromosome loss, indicative of chromosome instability (CIN) PMID:18245329
- BCH1: null, heterozygous diploid, systematic mutation set, >1.5 fold increase in mini-chromosome loss relative to wt, using a single-cell quantitative chromoso PMID:25823586
- HOM2: overexpression, heterozygous diploid, systematic mutation set, mean frequency of loss of heterozygosity (LOH) at the CAN1 locus increased at least 2-fold; frequent PMID:30244280
- COX6: null, heterozygous diploid, systematic mutation set, diploid bimater (BiM) assay, haploinsufficiency results in chromosome instability (CIN); scored >= 2 standard deviations above th PMID:23825022; null, heterozygous diploid, systematic mutation set, >1.5 fold increase in mini-chromosome loss relative to wt, using a single-cell quantitative chromoso PMID:25823586
- FSH2: null, heterozygous diploid, systematic mutation set, >1.5 fold increase in mini-chromosome loss relative to wt, using a single-cell quantitative chromoso PMID:25823586
- NVJ1: overexpression, systematic mutation set, a-like faker (ALF) assay, dosage chromosome instability (dCIN) involving chromosome loss, rearrangement and/or gene conversion PMID:27551064; overexpression, systematic mutation set, chromosome transmission fidelity (CTF) assay, dosage chromosome instability (dCIN) involving chromosome loss PMID:27551064
- SUE1: null, heterozygous diploid, systematic mutation set, diploid bimater (BiM) assay, haploinsufficiency results in chromosome instability (CIN); scored >= 2 standard deviations above th PMID:23825022
- INO80: overexpression, systematic mutation set, a-like faker (ALF) assay, dosage chromosome instability (dCIN) involving chromosome loss, rearrangement and/or gene conversion PMID:27551064; overexpression, systematic mutation set, chromosome transmission fidelity (CTF) assay, dosage chromosome instability (dCIN) involving chromosome loss PMID:27551064
- CDC5: overexpression, systematic mutation set, a-like faker (ALF) assay, dosage chromosome instability (dCIN) involving chromosome loss, rearrangement and/or gene conversion PMID:27551064; overexpression, systematic mutation set, chromosome transmission fidelity (CTF) assay, dosage chromosome instability (dCIN) involving chromosome loss PMID:27551064
- PHO89: null, heterozygous diploid, systematic mutation set, diploid bimater (BiM) assay, haploinsufficiency results in chromosome instability (CIN); scored >= 2 standard deviations above th PMID:23825022
- BUD3: null, heterozygous diploid, systematic mutation set, diploid bimater (BiM) assay, haploinsufficiency results in chromosome instability (CIN); scored >= 2 standard deviations above th PMID:23825022; null, heterozygous diploid, systematic mutation set, >1.5 fold increase in mini-chromosome loss relative to wt, using a single-cell quantitative chromoso PMID:25823586
- CNS1: null, heterozygous diploid, systematic mutation set, diploid bimater (BiM) assay, haploinsufficiency results in chromosome instability (CIN); scored >= 2 standard deviations above th PMID:23825022
- ENT4: null, heterozygous diploid, systematic mutation set, >1.5 fold increase in mini-chromosome loss relative to wt, using a single-cell quantitative chromoso PMID:25823586
- ICS2: null, heterozygous diploid, systematic mutation set, diploid bimater (BiM) assay, haploinsufficiency results in chromosome instability (CIN); scored >= 2 standard deviations above th PMID:23825022; null, heterozygous diploid, systematic mutation set, >1.5 fold increase in mini-chromosome loss relative to wt, using a single-cell quantitative chromoso PMID:25823586
- UBR1: null, classical genetics, increase in chromosome instability (CIN) relative to wt using a single-cell quantitative chromosome  PMID:36350688
- BCY1: null, heterozygous diploid, systematic mutation set, diploid bimater (BiM) assay, haploinsufficiency results in chromosome instability (CIN); scored >= 2 standard deviations above th PMID:23825022
- PUS1: overexpression, systematic mutation set, chromosome transmission fidelity (CTF) assay, dosage chromosome instability (dCIN) involving chromosome loss PMID:27551064
- MEC1: null, heterozygous diploid, systematic mutation set, diploid bimater (BiM) assay, haploinsufficiency results in chromosome instability (CIN); scored >= 2 standard deviations above th PMID:23825022
- CAB5: overexpression, classical genetics, >1.5 fold increase in mini-chromosome loss relative to wt, using a single-cell quantitative chromoso PMID:25823586
- NUP53: overexpression, systematic mutation set, a-like faker (ALF) assay, dosage chromosome instability (dCIN) involving chromosome loss, rearrangement and/or gene conversion PMID:27551064
- BRN1: overexpression, heterozygous diploid, systematic mutation set, mean frequency of loss of heterozygosity (LOH) at the CAN1 locus increased at least 2-fold; frequent PMID:30244280
- ARP6: null, classical genetics, increase in chromosome instability (CIN) relative to wt using a single-cell quantitative chromosome  PMID:36350688
- RPL23A: null, heterozygous diploid, systematic mutation set, diploid bimater (BiM) assay, haploinsufficiency results in chromosome instability (CIN); scored >= 2 standard deviations above th PMID:23825022; null, heterozygous diploid, systematic mutation set, >1.5 fold increase in mini-chromosome loss relative to wt, using a single-cell quantitative chromoso PMID:25823586
- ADA2: null, heterozygous diploid, systematic mutation set, diploid bimater (BiM) assay, haploinsufficiency results in chromosome instability (CIN); scored >= 2 standard deviations above th PMID:23825022
- ATG11: null, heterozygous diploid, >2-fold increase in the rate of chromosome loss, indicative of chromosome instability (CIN) PMID:18245329; null, classical genetics, significantly higher rate of loss of an extra linear chromosome, at 30°C that is further exacerbated PMID:40173187
- HTA1: null, heterozygous diploid, systematic mutation set, >1.5 fold increase in mini-chromosome loss relative to wt, using a single-cell quantitative chromoso PMID:25823586
- REG2: overexpression, systematic mutation set, a-like faker (ALF) assay, dosage chromosome instability (dCIN) involving chromosome loss, rearrangement and/or gene conversion PMID:27551064; overexpression, systematic mutation set, chromosome transmission fidelity (CTF) assay, dosage chromosome instability (dCIN) involving chromosome loss PMID:27551064
- SYF2: null, heterozygous diploid, systematic mutation set, >1.5 fold increase in mini-chromosome loss relative to wt, using a single-cell quantitative chromoso PMID:25823586
- HHF2: null, classical genetics, 8-fold increase in chromosome instability (CIN) relative to wt using a single-cell quantitative chro PMID:36350688
- CTF18: null, classical genetics, ~1000-fold increase in chromosome instability (CIN) relative to wt using a single cell quantitative  PMID:36350688
- YOL036W: overexpression, systematic mutation set, a-like faker (ALF) assay, dosage chromosome instability (dCIN) involving chromosome loss, rearrangement and/or gene conversion PMID:27551064
- CCT6 (chaperonin-containing T-complex subunit CCT6): null, heterozygous diploid, systematic mutation set, diploid bimater (BiM) assay, haploinsufficiency results in chromosome instability (CIN); scored >= 2 standard deviations above th PMID:23825022
- RPS20: null, heterozygous diploid, systematic mutation set, diploid bimater (BiM) assay, haploinsufficiency results in chromosome instability (CIN); scored >= 2 standard deviations above th PMID:23825022
- TRM5: overexpression, systematic mutation set, a-like faker (ALF) assay, dosage chromosome instability (dCIN) involving chromosome loss, rearrangement and/or gene conversion PMID:27551064
- PSD1: null, heterozygous diploid, systematic mutation set, diploid bimater (BiM) assay, haploinsufficiency results in chromosome instability (CIN); scored >= 2 standard deviations above th PMID:23825022
- MKK2 (putative mitogen-activated protein kinase kinase MKK2): overexpression, systematic mutation set, a-like faker (ALF) assay, dosage chromosome instability (dCIN) involving chromosome loss, rearrangement and/or gene conversion PMID:27551064
- LCD1: overexpression, systematic mutation set, chromosome transmission fidelity (CTF) assay, dosage chromosome instability (dCIN) involving chromosome loss PMID:27551064
- VPS501 (sorting nexin family protein): null, heterozygous diploid, systematic mutation set, diploid bimater (BiM) assay, haploinsufficiency results in chromosome instability (CIN); scored >= 2 standard deviations above th PMID:23825022; null, heterozygous diploid, systematic mutation set, >1.5 fold increase in mini-chromosome loss relative to wt, using a single-cell quantitative chromoso PMID:25823586; overexpression, systematic mutation set, a-like faker (ALF) assay, dosage chromosome instability (dCIN) involving chromosome loss, rearrangement and/or gene conversion PMID:27551064; 1 more
